Organism: Rattus norvegicus
Source: Rat Genome Database disease ontology annotations
Evidence codes: ISO sequence orthology

Genes annotated directly (2):
- Abcb4 (ATP binding cassette subfamily B member 4): ISO from OMIM; ISO from ClinVar PMID:11313316
- Abcb11 (ATP binding cassette subfamily B member 11): ISO from ClinVar PMID:25741868

Disease: intrahepatic cholestasis of pregnancy 3
An intrahepatic cholestasis of pregnancy characterized by autosomal dominant inheritance that has material basis in mutation in the ABCB4 gene on chromosome 7q21.
Identifier: DOID:0070229
Synonyms: ICP3; pregnancy related cholestasis 3
Parent terms: is a autosomal dominant disease; is a intrahepatic cholestasis of pregnancy
